# lncRNA processing

Organism: Sus scrofa
Source: Gene Ontology annotations
Aspect: biological process
Evidence codes: IEA electronic annotation

Any process involved in the conversion of one or more primary lncRNA transcripts into one or more mature lncRNA molecules.

Genes annotated directly (1):
- PARN (poly(A)-specific ribonuclease): involved in, IEA

Further genes annotated to more specific terms (1):
- ZCCHC8 (zinc finger CCHC-type containing 8)

Identifier: GO:0180035
Parent terms: is a RNA processing
Child terms with annotated genes: co-transcriptional lncRNA 3' end processing, cleavage and polyadenylation pathway (1)
